Organism: Homo sapiens
Source: ChEA3 tissue library, upper GI
Content: genes co-expressed with the factor in samples of this tissue

Co-expressed genes (300):
KIAA0930 RP11-543B16.1 SLC6A8 EIF4A2P3 RPL31P49 PKNOX1 OOEP RP11-403N16.5 RPL17P20 GNAQP1 AC011742.3 ACOT7 AC000374.1 RP3-405J10.5 RP13-685P2.7 FAM131B SNRPGP14 PTGES3 RPS10P28 TBX1 RPL35P1 RP11-44F21.4 PCMTD1P2 CMTM1 ATP6V0D1
RP11-365D9.1 ARF3 CT45A10 CT45A5 ISG20L2 CFL1 RP11-369K16.1 YWHAE NETO2 SDHA RAP1GDS1 CWF19L1 CEP55 RP11-392P7.1 ADGRG1 SINHCAFP2 STK35 GTF2E1 RANGAP1 ERCC6L MRPL30 ATP5PDP4 AJUBA CCT5 AQR
RPEL1 RMI1 MTND4P32 C9orf43 HOXD11 SUPT16H CHAF1A NEK2P4 CDC25B MCM4 PARP1 YBX1P10 CYB5B C1QL4 VAX2 LHX3 SSTR5 TMEM178B HMX1 RP5-961K14.1 HOXD12 SLC9A3P2 LY6E SART3 SHMT2
MCM7 RP11-5P18.10 ALCAM TNK1 TNFSF11 VAV2 TLX1 XRCC6 PAX7 EIF5A ZBTB6 AZIN1 MYBL2 YWHAB WFDC2 KRT9 DUSP5P1 HSPA9 XRCC6P2 SLC16A14 ABHD17AP4 GRIN2D KRT8P14 NXF2 SLC25A5P5
DLX3 RALY SLC66A1 YWHAZP2 SSU72L5 PSPH TEX19 GNAS SLC39A1 AL021546.6 FSCN1 IQCJ-SCHIP1 GJA3 RP11-146E13.5 COL17A1 SCD SET PPM1J ALX4 EGFR PRR5L RP11-540B6.2 RAX2 RIMBP2 FGFBP1
MTX1LP FOXL2 KNSTRN SSU72L2 SUMO4 MTHFD1 F7 CHRNB4 SEMA6B RAD23B PSMC2 TPI1 YBX1P2 HOXD13 LAPTM4B RP11-262H14.5 RP11-989E6.13 ZNF114 NASP PSPHP1 TRAP1 HOXC13 TCOF1 SRP9P1 HSPE1P3
CCT5P2 ANKRD63 ULBP3 DEFB126 PLK1 AC018641.7 HMGA1P8 GEMIN8P4 LDHA RAB3C CCT6A TCP1 PPIAP9 NUDCD1 VOPP1 TUBB RANP1 LGALS3BP HSPA9P1 TPX2 CHCHD2P8 HTR6 ANXA2P1 FSTL4 POTEF
TPI1P2 CSE1L HSPD1 FAM201B CHCHD2 CRYBB2 NOP2 NUCLEOLIN GREB1L PAOX KRT18P28 CDH3 TIGD3 FIBCD1 KPNA2 SUMF2 AC078899.1 TAS2R38 OGDHL FOXM1 GAPVD1 AMIGO2 HNRNPA3P10 G6PC3 RP11-244F12.1
TTC27 NPM1P43 MDH2 RANP6 GTF3C5 CYP24A1 GAPDHP65 POLD2P1 INHA CTA-215D11.4 AC138517.4 HOXD9 KIF26A LURAP1 ALG1L6P CTC-308K20.3 TSSK6 SLC15A4 HNRNPA3P12 SAPCD2 RP11-216L13.21 OR7C2 PSAT1 OLA1 ACTBP1
QNG1 ZSWIM3 LARGE2 MAPDA MARS1 AC097711.1 KRT74 ZNF385A SCRN1 ECE2 HDGF ACTL8 ANLN RP4-641G12.4 ANKZF1 CDK15 SPANXC HOXC10 BRD7P2 HOXD4 MELK CAMKK2 GTF2IP5 PKM KLK14
KRT8P13 ALPP SCDP1 RP11-603B24.2 WNT10A XRCC6P5 EIF3FP3 TUBB4B SPANXA1 SPANXA2 PEX3 CAV2 DLX5 SV2B NUP188 NSUN2 EMX1 H2BW1 NSMF NKAPD1 GAPDHP58 GAPDHP38 RP11-500M8.7 EN1 NUP210
YBX1 RPN2 CCAR2 RP11-415K20.1 GLS2 PADI3 GNB2 HSP90B2P OLA1P2 RP11-571M6.15 NOLC1 EEF1A2 ALOX5 ANXA2P3 SPANXD HNRNPA1P8 SNRPFP1 OLR1 PKMP5 RRM1 SPAG4 EIF5AP4 HNRNPA1P26 YWHAZP4 TUBB3

Transcription factor: LMX1B (LIM homeobox transcription factor 1 beta)
